Organism: Mus musculus
Source: miEAA, miRTarBase mature

microRNAs (3):
mmu-miR-1192, mmu-miR-3065-5p, mmu-miR-495-3p

microRNA set: Deptor
